# PD092857

Organism: Homo sapiens
Source: Probes & Drugs

Targets (4):
- HTR7 (5-hydroxytryptamine receptor 7): biochemical pActivity 8.02; cellular pActivity 8.18
- HTR1A (5-hydroxytryptamine receptor 1A): biochemical pActivity 8.18
- HTR2A (5-hydroxytryptamine receptor 2A): biochemical pActivity 5.9
- DRD2 (dopamine receptor D2): biochemical pActivity 7.58
